GAD Gene-Disease Associations
Organism: Homo sapiens
Source: Harmonizome
Gene-disease associations curated from genetic association studies

SH2D1A (immune deficiency)
APOE, SERPINA3 (dementia in other conditions; disease cluster belonging to disease group psych (Genetic Association Database))
F2, F5, MTHFR (brain diseases)
APOE, APP (arteriosclerosis; cardiovascular diseases; disease cluster belonging to disease group cardiovascular (Genetic Association Database))
FTO (adiposity and blood pressure; disease cluster belonging to disease group unknown (Genetic Association Database))
HSPA1A, TNF (alzheimer's disease; dementia; disease cluster belonging to disease group neurological (Genetic Association Database))
F5 (haemolytic-uraemic syndrome; hematologic diseases; hemolytic-uremic syndrome; purpura, thrombocytopenic; thrombocytopenic purpura; disease cluster belonging to disease group unknown (Genetic Association Database))
TP53 (human-papillomavirus-negative tumours; disease cluster belonging to disease group cancer (Genetic Association Database))
TLR6 (hypertension; inflammation; ventricular remodeling; disease cluster belonging to disease group cardiovascular (Genetic Association Database))
CYP2C19, CYP2C9, CYP2D6 (arthritis; diabetes, type 2; osteoarthritis; liver disease; acenocoumarol response; disease cluster belonging to disease group other (Genetic Association Database))
GJB2, GJB6 (hearing impairment; hearing loss; hearing loss, high-frequency; disease cluster belonging to disease group unknown (Genetic Association Database))
MTHFR (adenocarcinoma; biliary tract neoplasm; biliary tract neoplasms; chromosome deletion; diabetes complications; pancreatic neoplasm; pancreatic neoplasms; disease cluster belonging to disease group cancer (Genetic Association Database))
APOE, DRD2 (anemia, iron-deficiency; iron deficiency anaemia; disease cluster belonging to disease group hematological (Genetic Association Database))
GSTM1, GSTT1 (drug-induced liver injury; epilepsy; hepatitis, toxic; disease cluster belonging to disease group unknown (Genetic Association Database))
PTPN11, SOS1 (hearing loss; noonan syndrome; disease cluster belonging to disease group other (Genetic Association Database))
SLC26A4 (goiter; hearing loss, sensorineural; vertigo; disease cluster belonging to disease group unknown (Genetic Association Database))
ERCC1, ERCC2 (biliary tract neoplasms)
HFE (gaucher disease; iron overload; splenomegaly; disease cluster belonging to disease group developmental (Genetic Association Database))
APOE (apoplexy; brain ischemia; infarction, middle cerebral artery; stroke; disease cluster belonging to disease group cardiovascular (Genetic Association Database))
F13A1, GP1BA, SELPLG (heart disease, ischemic; peripheral arterial disease; disease cluster belonging to disease group cardiovascular (Genetic Association Database))
F5 (activated protein c resistance; retinal vein occlusion; thromboembolism; disease cluster belonging to disease group hematological (Genetic Association Database))
BDNF, DAOA (schizophrenia; psychoses; disease cluster belonging to disease group psych (Genetic Association Database))
APOB (intermediate density lipoprotein concentrations; disease cluster belonging to disease group other (Genetic Association Database))
FGB, IRF1, PCCB (circulating fibrinogen levels; disease cluster belonging to disease group unknown (Genetic Association Database))
HLA-A, HLA-B, HLA-C, HLA-DQB1, HLA-DRB1 (pegylated interferon/ribavirin therapy; disease cluster belonging to disease group infection (Genetic Association Database))
IL13, IL4 (asthma; hypersensitivity; hypersensitivity, immediate; rhinitis, allergic, seasonal; disease cluster belonging to disease group immune (Genetic Association Database))
LMNA (familial partial lipodystrophy; A lipodystrophy characterized by abnormal subcutaneous adipose tissue distribution beginning in late childhood or early adult life. (Human Disease Ontology, DOID_0050440))
DTNBP1, GSTM1, GSTP1, MAOA (psychoses, substance-induced; substance-related disorders; disease cluster belonging to disease group chemdependency (Genetic Association Database))
SPAST (hereditary spastic paraparesis due to a frame shift mutat; disease cluster belonging to disease group immune (Genetic Association Database))
IFNG, TNF (adenocarcinoma; cachexia; pancreatic neoplasms; pancreatitis; disease cluster belonging to disease group cancer (Genetic Association Database))
